Phenotype: inviable normal volume spheroid vegetative cell
Species: Schizosaccharomyces pombe
Database: PomBase single-locus phenotype annotations
Description: A cell morphology phenotype observed in the vegetative growth phase of the life cycle in which a cell is inviable, is shaped in the form of a spheroid, and has a normal volume.
Identifier: FYPO:0002187
Synonyms: inviable normal volume rounded vegetative cell; inviable normal volume spheroid cell during vegetative growth; lethal; normal volume spheroid vegetative cell
Parent terms: is a normal volume spheroid vegetative cell; is a inviable vegetative cell, abnormal cell shape, normal cell size; is a inviable spheroid vegetative cell

Genes whose perturbation gives this phenotype (48):
- mcp60 (protein Mcp60): mcp60delta (deletion, microscopy) PMID:23697806
- mob2 (protein kinase activator Mob2): mob2delta (deletion, microscopy) PMID:23697806
- atm1 (ABC family Fe transporter Atm1): atm1delta (deletion, microscopy) PMID:23697806
- ghs2 (glucosidase): ghs2delta (deletion, microscopy) PMID:23697806
- urh2 (uridine ribohydrolase): urh2delta (deletion, microscopy) PMID:23697806
- cwg2 (geranylgeranyltransferase type 1 beta subunit Cwg2): cwg2delta (deletion, microscopy) PMID:23697806
- psu1 (beta-glucosidase Psu1): psu1delta (deletion, microscopy) PMID:23697806
- met7 (folylpolyglutamate synthase Met7): met7delta (deletion, microscopy) PMID:23697806
- SPOM_SPAC4H3.09 (type II fatty acid synthase subunit): SPAC4H3.09delta (deletion, microscopy) PMID:23697806
- tti2 (protein Tti2): tti2delta (deletion, microscopy) PMID:23697806
- kcs1 (inositol polyphosphate kinase): kcs1delta (deletion, microscopy) PMID:23697806
- smi1 (beta-glucan synthase adaptor protein Smi1): smi1delta (deletion, microscopy) PMID:23697806
- fol2 (GTP cyclohydrolase): fol2delta (deletion, microscopy) PMID:23697806
- sog2 (leucine-rich repeat protein Sog2): sog2delta (deletion, microscopy) PMID:23697806
- fol1 (dihydropteroate synthase): fol1delta (deletion, microscopy) PMID:23697806
- rpe1 (ribulose phosphate 3-epimerase): rpe1delta (deletion, microscopy) PMID:23697806
- dys1 (eIF-5A-deoxyhypusine synthase): dys1delta (deletion, microscopy) PMID:23697806
- pdi1 (protein disulfide isomerase): pdi1delta (deletion, microscopy) PMID:23697806
- mmf1 (mitochondrial matrix protein, YjgF family protein Mmf1, reactive intermediate imine deaminase A homolog Mmf1): mmf1delta (deletion, microscopy) PMID:23697806
- rpl2501 (60S ribosomal protein uL23): rpl2501delta (deletion, microscopy) PMID:23697806
- pob1 (Boi family protein): pob1delta (deletion, microscopy) PMID:23697806
- krp1 (kexin): krp1delta (deletion, microscopy) PMID:23697806
- sen2 (tRNA-splicing endonuclease catalytic subunit Sen2): sen2delta (deletion, microscopy) PMID:23697806
- shk1 (PAK-like kinase Shk1): shk1delta (deletion, microscopy) PMID:23697806
- pmo25 (mo25 family protein Pmo25): pmo25delta (deletion, microscopy) PMID:16096637; pmo25delta (deletion, microscopy) PMID:16325501; pmo25-2 (amino_acid_mutation, Not assayed or wild type, microscopy) PMID:16325501; 1 more
- arg82 (inositol polyphosphate kinase): arg82delta (deletion, microscopy) PMID:23697806
- rot1 (chaperone Rot1): rot1delta (deletion, microscopy) PMID:23697806
- not1 (CCR4-Not complex subunit Not1): not1delta (deletion, microscopy) PMID:23697806
- pop8 (RNase P and RNase MRP subunit Pop8): pop8delta (deletion, microscopy) PMID:23697806
- knh1 (KRE9-like protein): knh1delta (deletion, microscopy) PMID:23697806
- mnn9 (mannan polymerase complex subunit Mnn9): mnn9delta (deletion, microscopy) PMID:23697806
- nak1 (PAK-like kinase Nak1): nak1-125 (amino_acid_mutation, Not assayed or wild type, microscopy) PMID:16096637; nak1delta (deletion, microscopy) PMID:23697806
- SPOM_SPAC806.06C (nicotinamide mononucleotide adenylyltransferase): SPAC806.06cdelta (deletion, microscopy) PMID:23697806
- mor2 (morphogenesis protein Mor2): mor2-786 (nucleotide_mutation, Not assayed or wild type, microscopy) PMID:16096637; mor2delta (deletion, microscopy) PMID:23697806
- pss1 (heat shock protein Pss1): pss1delta (deletion, microscopy) PMID:23697806
- mdm34 (protein Mdm34): mdm34delta (deletion, microscopy) PMID:23697806
- bgs3 (cell wall 1,3-beta-glucan synthase catalytic subunit Bgs3): bgs3delta (deletion, microscopy) PMID:23697806
- cka1 (serine/threonine protein kinase Cka1): cka1delta (deletion, microscopy) PMID:23697806
- hsp10 (protein Hsp10): hsp10delta (deletion, microscopy) PMID:23697806
- orb6 (serine/threonine protein kinase Orb6): orb6delta (deletion, microscopy) PMID:23697806; orb6-25 (unknown, Not assayed or wild type, microscopy) PMID:16325501
- ucp7 (UBA/TPR/DNAJ domain protein Ucp7): ucp7delta (deletion, microscopy) PMID:23697806
- pep3 (ubiquitin-protein ligase E3): pep3delta (deletion, microscopy) PMID:23697806
- ypt5 (GTPase Ypt5): ypt5delta (deletion, microscopy) PMID:23697806
- rpn9 (19S proteasome regulatory subunit Rpn9): rpn9delta (deletion, microscopy) PMID:23697806
- ggt1 (gamma-glutamyltranspeptidase Ggt1): ggt1delta (deletion, microscopy) PMID:23697806
- tnr3 (thiamine diphosphokinase Tnr3/ Nudix hydrolase fusion protein): tnr3delta (deletion, microscopy) PMID:23697806
- sec59 (dolichol kinase Sec59): sec59delta (deletion, microscopy) PMID:23697806
- mtm1 (Mn(2+) ion transporter): mtm1delta (deletion, microscopy) PMID:23697806
